Organism: Sus scrofa
Source: Gene Ontology annotations
Aspect: molecular function
Evidence codes: EXP inferred from experiment; IEA electronic annotation

Genes annotated directly (4):
- ENTPD1 (ectonucleoside triphosphate diphosphohydrolase 1): enables, EXP PMID:10866813; IEA
- ENTPD2 (ectonucleoside triphosphate diphosphohydrolase 2): enables, IEA
- ENTPD3 (ectonucleoside triphosphate diphosphohydrolase 3): enables, IEA
- ENTPD8 (ectonucleoside triphosphate diphosphohydrolase 8): enables, IEA

GO term: apyrase activity
Catalysis of the reaction: a ribonucleoside 5'-triphosphate + 2 H2O = a ribonucleoside 5'-phosphate + 2 phosphate. This reaction consists of two distinct successive phosphate-releasing steps, with NDPs as intermediates. Apyrases are active against both di- and triphosphate nucleotides (NDPs and NTPs) and hydrolyze NTPs to nucleotide monophosphates (NMPs).
Identifier: GO:0004050
Parent terms: is a pyrophosphatase activity
